# positive regulation of translational termination

Organism: Sus scrofa
Source: Gene Ontology annotations
Aspect: biological process
Evidence codes: IBA biological aspect of ancestor; IEA electronic annotation

Any process that activates or increases the frequency, rate or extent of translational termination.

Genes annotated directly (2):
- EIF5A2 (eukaryotic translation initiation factor 5A2): involved in, IEA
- JMJD4 (jumonji domain containing 4): involved in, IBA; IEA

Identifier: GO:0045905
Synonyms: up regulation of translational termination; up-regulation of translational termination; upregulation of translational termination
Parent terms: is a regulation of translational termination; is a positive regulation of protein-containing complex disassembly; is a positive regulation of translation
Regulates: positively regulates translational termination
